Compound: PECTOLINARIGENIN
Species: Homo sapiens
Database: DGIdb

Targets (6):
- ATAD5 (ATPase family AAA domain containing 5): DTC
- NFKB1 (nuclear factor kappa B subunit 1): DTC
- NFKB2 (nuclear factor kappa B subunit 2): DTC
- NPC1 (NPC intracellular cholesterol transporter 1): DTC
- RAB9A (RAB9A, member RAS oncogene family): DTC
- RELA (RELA proto-oncogene, NF-kB subunit): DTC
